# MP_ABNORMAL_IGA_LEVEL

Organism: Mus musculus
Source: MSigDB 2026.2.Mm, Mammalian Phenotype Ontology

deviation from the normal levels of immunoglobulin class A level

Members (121):
- Zc3h12c (zinc finger CCCH type containing 12C)
- Ccl28 (C-C motif chemokine ligand 28)
- Bach2 (BTB and CNC homology, basic leucine zipper transcription factor 2)
- Pik3cd (phosphatidylinositol-4,5-bisphosphate 3-kinase catalytic subunit delta)
- Npy1r (neuropeptide Y receptor Y1)
- Cd81 (CD81 antigen)
- Il6st (interleukin 6 signal transducer)
- Cd83 (CD83 antigen)
- Cd40 (CD40 antigen)
- Il13ra1 (interleukin 13 receptor, alpha 1)
- Fas (Fas cell surface death receptor)
- Nfkbia (nuclear factor of kappa light polypeptide gene enhancer in B cells inhibitor, alpha)
- Ighm (immunoglobulin heavy constant mu)
- St6galnac2 (ST6 (alpha-N-acetyl-neuraminyl-2,3-beta-galactosyl-1,3)-N-acetylgalactosaminide alpha-2,6-sialyltransferase 2)
- Gnai2 (G protein subunit alpha i2)
- Ltb (lymphotoxin B)
- Was (Wiskott-Aldrich syndrome)
- Nipal3 (NIPA-like domain containing 3)
- Son (Son DNA binding protein)
- Pdcd1 (programmed cell death 1)
- Lta (lymphotoxin A)
- Icosl (icos ligand)
- Fgl2 (fibrinogen-like protein 2)
- Nfatc1 (nuclear factor of activated T cells, cytoplasmic, calcineurin dependent 1)
- Stat6 (signal transducer and activator of transcription 6)
- Gpr132 (G protein-coupled receptor 132)
- Hmgn5 (high-mobility group nucleosome binding domain 5)
- Batf (basic leucine zipper transcription factor, ATF-like)
- Tnfrsf9 (tumor necrosis factor receptor superfamily, member 9)
- Birc3 (baculoviral IAP repeat-containing 3)
- Il21r (interleukin 21 receptor)
- Bcl2l11 (BCL2 like 11)
- Madcam1 (mucosal vascular addressin cell adhesion molecule 1)
- Rgs13 (regulator of G-protein signaling 13)
- Gcnt3 (glucosaminyl (N-acetyl) transferase 3, mucin type)
- Il2 (interleukin 2)
- Itgb2 (integrin beta 2)
- Rif1 (replication timing regulatory factor 1)
- Scgb1a1 (secretoglobin, family 1A, member 1)
- Abcb1a (ATP-binding cassette, sub-family B member 1A)
- Efs (embryonal Fyn-associated substrate)
- Lig4 (ligase IV, DNA, ATP-dependent)
- Sppl2a (signal peptide peptidase like 2A)
- Tnf (tumor necrosis factor)
- Pax5 (paired box 5)
- Spta1 (spectrin alpha, erythrocytic 1)
- Igha (immunoglobulin heavy constant alpha)
- Il2ra (interleukin 2 receptor, alpha chain)
- Ighd (immunoglobulin heavy constant delta)
- Mvk (mevalonate kinase)
- Il4 (interleukin 4)
- Il6 (interleukin 6)
- Il13ra2 (interleukin 13 receptor, alpha 2)
- Parp14 (poly (ADP-ribose) polymerase family, member 14)
- Pik3c2a (phosphatidylinositol-4-phosphate 3-kinase catalytic subunit type 2 alpha)
- Lyn (Lyn proto-oncogene, Src family tyrosine kinase)
- Ccr6 (C-C motif chemokine receptor 6)
- Ptpn6 (protein tyrosine phosphatase, non-receptor type 6)
- Tnip1 (TNFAIP3 interacting protein 1)
- Rel (Rel proto-oncogene, NFKB subunit)
- Hoxc4 (homeobox C4)
- Sh3bp2 (SH3-domain binding protein 2)
- Bst1 (bone marrow stromal cell antigen 1)
- Fasl (Fas ligand)
- Tbk1 (TANK-binding kinase 1)
- Nfkb2 (nuclear factor of kappa light polypeptide gene enhancer in B cells 2, p49/p100)
- Cd79b (CD79B antigen)
- Man2a1 (mannosidase 2, alpha 1)
- Rag2 (recombination activating gene 2)
- Pigr (polymeric immunoglobulin receptor)
- Tnfrsf13b (tumor necrosis factor receptor superfamily, member 13b)
- Myd88 (myeloid differentiation primary response gene 88)
- Ash1l (ASH1 like histone lysine methyltransferase)
- Niban3 (niban apoptosis regulator 3)
- Vsir (V-set immunoregulatory receptor)
- Cd207 (CD207 antigen)
- Pld4 (phospholipase D family member 4)
- Dll1 (delta like canonical Notch ligand 1)
- Icos (inducible T cell co-stimulator)
- Ifng (interferon gamma)
- Wipf1 (WAS/WASL interacting protein family, member 1)
- Card11 (caspase recruitment domain family, member 11)
- Bbx (bobby sox HMG box containing)
- Mir150 (microRNA 150)
- Cd40lg (CD40 ligand)
- Ccr10 (C-C motif chemokine receptor 10)
- Sharpin (SHANK-associated RH domain interacting protein)
- Cyld (CYLD lysine 63 deubiquitinase)
- Cd19 (CD19 antigen)
- Cyp7b1 (cytochrome P450, family 7, subfamily b, polypeptide 1)
- Pvr (poliovirus receptor)
- Tnfsf13 (tumor necrosis factor (ligand) superfamily, member 13)
- Nlrp6 (NLR family, pyrin domain containing 6)
- Fcgr2b (Fc receptor, IgG, low affinity IIb)
- Reg3g (regenerating islet-derived 3 gamma)
- Inca1 (inhibitor of CDK, cyclin A1 interacting protein 1)
- Il23a (interleukin 23, alpha subunit p19)
- Timd4 (T cell immunoglobulin and mucin domain containing 4)
- Ifih1 (interferon induced with helicase C domain 1)
- Rasgrp1 (RAS guanyl releasing protein 1)
- Prkcd (protein kinase C, delta)
- Ch25h (cholesterol 25-hydroxylase)
- Pou2af1 (POU domain, class 2, associating factor 1)
- Aicda (activation-induced cytidine deaminase)
- B4galt1 (UDP-Gal:betaGlcNAc beta 1,4- galactosyltransferase, polypeptide 1)
- Otud7b (OTU domain containing 7B)
- Jak1 (Janus kinase 1)
- Il5ra (interleukin 5 receptor, alpha)
- Ercc6l2 (excision repair cross-complementing rodent repair deficiency, complementation group 6 like 2)
- Ptprc (protein tyrosine phosphatase receptor type C)
- Map3k14 (mitogen-activated protein kinase kinase kinase 14)
- Nfkb1 (nuclear factor of kappa light polypeptide gene enhancer in B cells 1, p105)
- Zfp574 (zinc finger protein 574)
- Jchain (immunoglobulin joining chain)
- Usp12 (ubiquitin specific peptidase 12)
- Rela (Rela proto-oncogene, NFKB subunit)
- Atp11c (ATPase, class VI, type 11C)
- Tank (TRAF family member-associated Nf-kappa B activator)
- Adgrg3 (adhesion G protein-coupled receptor G3)
- Pycard (PYD and CARD domain containing)
- Zc3h12a (zinc finger CCCH type containing 12A)

Exact source: MP:0020171
